# retinol binding

Organism: Mus musculus
Source: Gene Ontology annotations
Aspect: molecular function
Evidence codes: IBA biological aspect of ancestor; IDA direct assay; IEA electronic annotation; ISO sequence orthology

Binding to retinol, vitamin A1, 2,6,6-trimethyl-1-(9'-hydroxy-3',7'-dimethylnona-1',3',5',7'-tetraenyl)cyclohex-1-ene, one of the three components that makes up vitamin A. Retinol is an intermediate in the vision cycle and it also plays a role in growth and differentiation.

Genes annotated directly (7):
- Adh4 (alcohol dehydrogenase 4 (class II), pi polypeptide): enables, IEA; ISO
- Lrat (lecithin-retinol acyltransferase (phosphatidylcholine-retinol-O-acyltransferase)): enables, ISO; IEA
- Adh7 (alcohol dehydrogenase 7 (class IV), mu or sigma polypeptide): enables, ISO
- Rbp1 (retinol binding protein 1, cellular): enables, ISO
- Rbp3 (retinol binding protein 3, interstitial): enables, IBA; ISO
- Rbp4 (retinol binding protein 4, plasma): enables, IDA PMID:12484775; IBA; ISO; IEA
- Rbp2 (retinol binding protein 2, cellular): enables, ISO

Further genes annotated to more specific terms (1):
- Cyp2w1 (cytochrome P450, family 2, subfamily w, polypeptide 1)

Identifier: GO:0019841
Synonyms: vitamin A1 alcohol binding; vitamin A1 binding
Parent terms: is a retinoid binding; is a vitamin binding; is a alcohol binding
Child terms with annotated genes: all-trans-retinol binding (2)
